# Six4

Organism: Drosophila melanogaster
Source: GTRD 18.06
Method: at least one ChIP-seq meta-cluster of the factor in the promoter, -1000 to +100 bp from the transcription start site

Bound genes (918):
140up aay Ac13E Ac78C Acbp1 Acn Acsf2 Act5C Adck1 Adh Adhr Aef1 Afg3l2 alc Alg3 Alh alien alphaCOP amon AMPdeam anox aos AP-1sigma aph-1 Apoltp
app APP-BP1 Aptx aralar1 Argk1 Arl1 Arl5 Art3 Art8 aru AsnS ASPP asRNA:CR43469 asRNA:CR44031 asRNA:CR44512 asRNA:CR44892 asRNA:CR45281 asRNA:CR45682 asRNA:CR45804 asRNA:CR45908 asRNA:CR45928 asRNA:CR45999 asRNA:CR46005 Atet Atf3
Atg2 ball barc bark bbg BBIP1 bbx BCAS2 bcd Bdp1 ben Best1 betaggt-I betaTub56D Bgb bgcn bib Boot bowl brat Brf brm brwl Btk Bub3
Bulli bves C1GalTA cact CAH3 cana CAP Cap-D2 CBP CCHa1-R Cdc16 Cds ced-6 CenG1A CG10068 CG10077 CG10147 CG10165 CG10338 CG10383 CG10413 CG10479 CG10527 CG10555 CG10584
CG10602 CG10628 CG10660 CG10802 CG10804 CG1105 CG11089 CG11151 CG11267 CG11309 CG11357 CG1142 CG11710 CG11857 CG11964 CG12075 CG12093 CG12118 CG12194 CG1227 CG12299 CG12316 CG12321 CG12643 CG1275
CG12935 CG13016 CG13018 CG1309 CG13097 CG13126 CG13185 CG13390 CG13501 CG13531 CG13631 CG13671 CG13807 CG13876 CG13887 CG13896 CG13901 CG13919 CG13921 CG13933 CG13994 CG14100 CG14207 CG14352 CG14434
CG14610 CG14762 CG14882 CG14968 CG15011 CG15111 CG15118 CG15141 CG15646 CG15771 CG1602 CG1607 CG1635 CG1640 CG17075 CG17271 CG17294 CG17646 CG17726 CG17778 CG17834 CG1785 CG17896 CG1792 CG17977
CG17982 CG18128 CG1827 CG18428 CG18476 CG18549 CG18622 CG18661 CG1888 CG1907 CG1943 CG1965 CG2004 CG2126 CG2246 CG2258 CG2608 CG2656 CG2698 CG2930 CG2993 CG3009 CG30122 CG3032 CG30411
CG31145 CG31174 CG31224 CG31368 CG31381 CG31431 CG31638 CG3165 CG31789 CG31808 CG31886 CG32022 CG32075 CG32100 CG32115 CG32176 CG32196 CG32243 CG32590 CG32767 CG32982 CG33116 CG33169 CG33170 CG33229
CG3358 CG34038 CG34056 CG34126 CG34195 CG34213 CG34242 CG3437 CG34417 CG34447 CG3552 CG3744 CG3776 CG3961 CG4022 CG4042 CG4116 CG42240 CG42268 CG42353 CG42360 CG42361 CG42379 CG42380 CG42381
CG42394 CG42671 CG42699 CG4294 CG4297 CG43295 CG4338 CG43658 CG43736 CG44286 CG44569 CG4496 CG4497 CG45064 CG45065 CG45101 CG4558 CG4586 CG4593 CG4658 CG4707 CG4709 CG4743 CG4829 CG4860
CG4887 CG5001 CG5098 CG5131 CG5254 CG5335 CG5611 CG5757 CG5805 CG5815 CG5846 CG5910 CG6178 CG6204 CG6345 CG6415 CG6511 CG6565 CG6785 CG6962 CG6966 CG7029 CG7071 CG7099 CG7120
CG7183 CG7330 CG7601 CG7632 CG7639 CG7668 CG7694 CG7737 CG7744 CG7841 CG7943 CG7988 CG8004 CG8034 CG8036 CG8079 CG8132 CG8135 CG8142 CG8188 CG8202 CG8306 CG8320 CG8353 CG8360
CG8372 CG8419 CG8490 CG8531 CG8788 CG8841 CG8892 CG9004 CG9147 CG9184 CG9338 CG9356 CG9399 CG9471 CG9498 CG9522 CG9641 CG9743 CG9815 CG9886 CG9890 CG9921 CG9948 CG9981 Charon
chb Chchd2 CheA56a CHES-1-like chif CHMP2B chn Chro Cht11 CIA30 Ciao1 cindr CkIalpha cm cmet Cmpk Cnep1r2 Cnx99A conv Coq3 Coq4 Coq7 Cp190 cpo CR15345
CR42875 Csl4 CstF64 cu cuff Cyp6u1 Cyt-c1L deltaCOP Dh31-R Dic1 DIP2 dnc Doa Dp Dp1 Dph1 Dph4 Dpit47 dpr14 Drat dre4 drn ds Dsp1 Dtwd2
dup Dus2 Dus3 dUTPase Dys Dysb E(spl)mdelta-HLH E(z) E23 ed eEF1gamma eIF1 eIF2Bbeta eIF3c eIF4EHP eIF6 Eip75B elav elm Elp5 Elp6 EMC6 Ent2 Eogt Ercc1
Ets96B faf Faf2 fax FBgn0026370 FBgn0028336 FBgn0035987 FBgn0036999 FBgn0086031 FBgn0259234 FBgn0259700 FBgn0259704 FBgn0259705 FBgn0264816 FBgn0265180 FBgn0265191 Fbw5 Fbxl4 Fem-1 Fer1HCH Fer2LCH Fhos Fkbp14 fkh fliI
Flo2 fok for fray frc fs(1)h Fsn FucTB fws Gapdh2 garz gb Gbs-70E GCS2beta Gdap2 GILT2 gish Gk1 GluProRS Glyp Gprk2 Grip71 gro Gs2 GstE13
Hakai Hasp hdm heca Hem HemK2 Herp Hex-A Hexo2 His2Av Hmg-2 HmgZ Hmt4-20 Hpf1 HPS1 Hr96 Hs2st Hsc70-5 Hsp27 htk Icmt Idh3g IFT46 IleRS imd
Ing5 Ino80 InR IntS6 IntS9 Ip6k Irbp Irbp18 Irp-1A ITP jar jigr1 JMJD6 Jwa Kah Kal1 Kank Karl Keap1 Kmn2 l(1)G0320 l(2)gd1 l(2)k01209 l(3)L1231 lace
lama Lamtor3 larp Ldh Lectin-galC1 LeuRS-m lig lin-52 Lk6 Lmpt lncRNA:CR30055 lncRNA:CR31044 lncRNA:CR31840 lncRNA:CR32660 lncRNA:CR33218 lncRNA:CR34335 lncRNA:CR42657 lncRNA:CR42794 lncRNA:CR42862 lncRNA:CR43126 lncRNA:CR43287 lncRNA:CR43301 lncRNA:CR43626 lncRNA:CR43704 lncRNA:CR43963
lncRNA:CR44149 lncRNA:CR44222 lncRNA:CR44339 lncRNA:CR44366 lncRNA:CR44619 lncRNA:CR44651 lncRNA:CR44723 lncRNA:CR44810 lncRNA:CR44867 lncRNA:CR44966 lncRNA:CR45168 lncRNA:CR45321 lncRNA:CR45345 lncRNA:CR45355 lncRNA:CR45595 lncRNA:CR45643 lncRNA:CR45650 lncRNA:CR45668 lncRNA:CR45693 lncRNA:CR45906 lncRNA:CR46036 lncRNA:flam lolal Lon Lpin
M1BP Mad magu mal Mal-A5 MAPk-Ak2 mars MED15 MED17 MED27 MED30 melt Mer MESR3 MESR4 Mettl2 MFS10 MFS15 MFS18 mgl mgr MICAL-like mir-282 mir-375 mir-4981
mir-9378 Mkk4 Mkp3 mlt Mnat9 Moe Mon1 moody Mppe mrj mRpL20 mRpL23 mRpL24 mRpL41 mRpS10 mRpS2 mRpS23 mrt msi Msp300 mtd mthl5 Mtl mTor mts
mtSSB Mur2B mus301 Muted Myo95E MYPT-75D mys NaCP60E NC2alpha ND-51 ND-ASHI ND-MWFE nebu nej Nelf-E Nepl19 Nepl20 NHP2 NimC4 ninaG nkd nord nrv1 Ns2 Nuak
Nup160 Nup37 nxf4 Oatp30B Obp99b or orb org-1 osp OtopLa out oxt p38a P5CDh1 Pal1 PAN3 papi PAPLA1 par-6 Pax pbl Pde6 pdgy Pdrg1 pds5
Pex11ab Pex6 Pgm1 ph-d ph-p Phf5a phr6-4 Phs Phyhd1 pico Piezo PIG-F PIG-G PIG-L PIG-M PIG-Q PIG-U pigs PKD Pld3 PlexA Pmm2 PNPase pod1 PolD2
Polr2B Polr2F Polr2J Polr3E pont POSH PPO3 pre-mod(mdg4)-AB pre-mod(mdg4)-AD pre-mod(mdg4)-AE pre-mod(mdg4)-C pre-mod(mdg4)-E pre-mod(mdg4)-U pre-mod(mdg4)-V pre-mod(mdg4)-W pre-mod(mdg4)-X pre-mod(mdg4)-Y psidin Ptpmeg2 px pyx r2d2 Rab3GAP1 RabGGTa Rack1
RanGAP RapGAP1 RasGAP1 Rbsn-5 rdgC Rdh1 rdx Reck Regnase-1 regucalcin Reph Reps REPTOR Rev1 RhoGAP16F RhoGDI Ripalpha RluA-1 Rme-8 RpL11 RpL13A RpL14 RpL18A RpL19 RpL22
RpL23 RpL23A RpL27 RpL28 RpL32 RpL34b RpL37A RpL4 RpL41 RpL7 RpS16 RpS20 RpS27 RpS28b RpS4 RpS5a Rsbp15 Rtel1 Rtnl1 rumi Sans Sarm sbb scaRNA:MeU5-C46 scat
SCCRO3 scny sds22 Seipin senju Serinc Sesn Setd3 Setx sff sgg sgll shep shn sick Sin3A Sirt6 Sk2 SkpA SLC5A11 SLIRP1 SLIRP2 sloth1 sloth2 sls
SMC2 SMC6 smg Smg5 Smyd3 Snapin snoRNA:Irbp-a snoRNA:Me28S-A982a snoRNA:Me28S-G2173 snoRNA:Me28S-G3255a snoRNA:Me28S-U2134a snoRNA:Me28S-U2134b snoRNA:Or-aca5 snoRNA:Or-CD11a snoRNA:Or-CD11b snoRNA:Or-CD11c snoRNA:Psi18S-1295 snoRNA:Psi28S-1175a snoRNA:Psi28S-2444 snoRNA:Psi28S-2562 snoRNA:Psi28S-2949 snoRNA:Psi28S-3327a snoRNA:U49:66Da snoRNA:U49:66Db Snx21
sotv Sox14 Sox21b sp3 Spec2 spi spidey spri Sptr Sptz Src64B Sry-delta Ssl1 SsRbeta sti Stt3A stumps stv SuUR Svil svr swa Syx4 Taf4 Taf5
tamo tank TBC1d7 Tcs5 Ten-a Tfb4 tin Tina-1 Tmem63 tmod Tnpo-SR Tob Toll-7 Top1 TppII tral TRAM Treh Trmt6 tRNA:His-GTG-1-2 tRNA:His-GTG-1-3 tRNA:Trp-CCA-2-2 tRNA:Tyr-GTA-1-7 tRNA:Tyr-GTA-1-8 tRNA:Val-TAC-1-1
Trp1 Trpm Try29F Tsf2 Tsp3A Tsp42Eg Tsp42El Tsp42Eq Tsp42Er Tsp5D tst Ttc1 Ttc19 tty tum tutl twz tyn U2af50 Uba2 Uba3 Ucp4A Ufsp1 Ugalt Uhg4
uno Usp12-46 Vha100-2 Vha16-5 Vha68-1 Vps29 vri wac Wdr37 Xbp1 yin Ykt6 yps Z600 zf30C Zfrp8 Zn72D ZnT63C
